neuron projection terminus
Macaca mulatta, Gene Ontology annotations

The specialized, terminal region of a neuron projection such as an axon or a dendrite.

Identifier: GO:0044306
Synonyms: neuron projection terminal; neuron terminal specialization
Parent terms: is a cellular anatomical structure; part of neuron projection
Child terms with annotated genes: axon terminus (67)
Aspect: cellular component
Evidence codes: IBA biological aspect of ancestor; IEA electronic annotation; ISS sequence or structural similarity

Genes annotated directly (4):
- SLC32A1 (solute carrier family 32 member 1): is active in, IBA | located in, IEA
- PIP4K2A (phosphatidylinositol-5-phosphate 4-kinase type 2 alpha): is active in, IEA
- F6PPY8: is active in, IBA | located in, IEA
- MME (membrane metalloendopeptidase): located in, IEA; ISS

Genes annotated directly: located in, IEA (8):
SLC1A2, BSN, FLRT1, GAD1, PTPN9, SYP, DLG4, MACO1

Further genes annotated to more specific terms (64):
- ACTG1 (actin gamma 1)
- AP1S1 (adaptor related protein complex 1 subunit sigma 1)
- AP3D1 (adaptor related protein complex 3 subunit delta 1)
- BLOC1S6 (biogenesis of lysosomal organelles complex 1 subunit 6)
- CALB1 (calbindin 1)
- CALM3 (calmodulin 3)
- CDH8 (cadherin 8)
- CPLX1 (complexin 1)
- CPLX3 (complexin 3)
- CPLX4 (complexin 4)
- CRHR2 (corticotropin releasing hormone receptor 2)
- GHRH (growth hormone releasing hormone)
- GPER1 (G protein-coupled estrogen receptor 1)
- IGSF3 (immunoglobulin superfamily member 3)
- ITSN1 (intersectin 1)
- KCNA1 (potassium voltage-gated channel subfamily A member 1)
- KCNA2 (potassium voltage-gated channel subfamily A member 2)
- KCNA6 (potassium voltage-gated channel subfamily A member 6)
- KCNAB2 (potassium voltage-gated channel subfamily A regulatory beta subunit 2)
- KCNC1 (potassium voltage-gated channel subfamily C member 1)
- KCNC2 (potassium voltage-gated channel subfamily C member 2)
- KCNC3 (potassium voltage-gated channel subfamily C member 3)
- KCNC4 (potassium voltage-gated channel subfamily C member 4)
- LRRK2 (leucine rich repeat kinase 2)
- MICAL1 (microtubule associated monooxygenase, calponin and LIM domain containing 1)
- MPP4 (MAGUK p55 scaffold protein 4)
- NAPA (NSF attachment protein alpha)
- NAPB (NSF attachment protein beta)
- NMU (neuromedin U)
- NOS1 (nitric oxide synthase 1)
- NTRK2 (neurotrophic receptor tyrosine kinase 2)
- NTS (neurotensin)
- OPHN1 (oligophrenin 1)
- PRKCB (protein kinase C beta)
- PRKCG (protein kinase C gamma)
- PRNP (prion protein)
- PRRT2 (proline rich transmembrane protein 2)
- PRSS12 (serine protease 12)
- RAB3A (RAB3A, member RAS oncogene family)
- ROR1 (receptor tyrosine kinase like orphan receptor 1)
- SCGN (secretagogin, EF-hand calcium binding protein)
- SCN9A (sodium voltage-gated channel alpha subunit 9)
- SEPTIN6 (septin 6)
- SLC18A1 (solute carrier family 18 member A1)
- SLC18A2 (solute carrier family 18 member A2)
- SLC18A3 (solute carrier family 18 member A3)
- SLC1A1 (solute carrier family 1 member 1)
- SLC4A10 (solute carrier family 4 member 10)
- SLC6A3 (solute carrier family 6 member 3)
- SLC8A2 (solute carrier family 8 member A2)
- SLC8A3 (solute carrier family 8 member A3)
- SLC9A6 (solute carrier family 9 member A6)
- SNAP25 (synaptosome associated protein 25)
- SNCA (synuclein alpha)
- SNCB (synuclein beta)
- SNCG (synuclein gamma)
- TANC1 (tetratricopeptide repeat, ankyrin repeat and coiled-coil containing 1)
- TNN (tenascin N)
- TPBG (trophoblast glycoprotein)
- TSPOAP1 (TSPO associated protein 1)
- UNC13A (unc-13 homolog A)
- UNC13B (unc-13 homolog B)
- UNC13C (unc-13 homolog C)
- VAMP2 (vesicle associated membrane protein 2)
